Set: ZSTK474
Species: Homo sapiens
Database: KEA3, KinomeScan library
Content: kinases bound by a drug in KINOMEscan assays

Kinases bound (7):
- BRAF (B-Raf proto-oncogene, serine/threonine kinase)
- PIK3C2B (phosphatidylinositol-4-phosphate 3-kinase catalytic subunit type 2 beta)
- PIK3CA (phosphatidylinositol-4,5-bisphosphate 3-kinase catalytic subunit alpha)
- PIK3CB (phosphatidylinositol-4,5-bisphosphate 3-kinase catalytic subunit beta)
- PIK3CD (phosphatidylinositol-4,5-bisphosphate 3-kinase catalytic subunit delta)
- PIK3CG (phosphatidylinositol-4,5-bisphosphate 3-kinase catalytic subunit gamma)
- PLK1 (polo like kinase 1)
